Organism: Homo sapiens
Source: ChEA3 tissue library, colon
Content: genes co-expressed with the factor in samples of this tissue

Co-expressed genes (300):
MCF2L2, ZFP42, CACNG8, GLB1L3, CYB5R5, ZNF826P, CACNA1A, TMEM78, SLC1A6, TTC7B, ZSCAN30, ZNF445, WHAMMP2, CLN5, ADGRD2, KCNA7, TCAF2, PKD1L2, CCDC144A, ZYG11A, RILPL1, NANOG, ZNF716, PCDHA4, FAM228B,
SSTR2, HNRNPA1P54, ZNF527, SCD5, CFAP251, CFAP107, KCNB1, KLRD1, TOGARAM2, SV2B, SRD5A1, CIMIP5, KIF6, GALR1, PGBD4, CCDC122, PINLYP, INTU, CFAP69, HTN1, TMC2, OLA1P3, TMEM213, FBXO15, KIR3DX1,
CCL16, ZNF382, RP11-169L17.3, SAG, MORN3, YWHAQP5, MTO1, CCDC30, C2orf81, FGF13, ZKSCAN3, KYNU, PLEKHD1, AP006285.1, AP006285.2, ADAMTS16, ST8SIA5, SLC36A3, ZNF99, AP003068.18, FAM227A, SEC14L6, RP11-484L7.2, ADAM32, RBM22P2,
ARHGAP28, CTCFL, SLC19A4P, TCF23, ZNF562, GRM6, KIN, ZNF26, SLC7A14, RP11-74M13.4, ZNF419, LCLAT1, SCRG1, NEGR1, ZNF493, CSPG4P12, ZNF37BP, CASP14, CNDP1, AP002962.1, ZNF713, RP5-1000K24.2, ZNF626, CD300LD, CLLU1,
AL023806.1, EFCAB6, WTIP, TTC34, RP11-307A17.2, TIGD1, ERVW-1, MGAT4C, ZNF891, LDHAL6CP, GCSAML, RHD, SLC35E3, SPTLC3, GPR137C, USP8, CFAP221, CALN1, TCTN1, POU5F2, ZNF225, CFAP74, UNC80, DENND2C, NXNL2,
KAT7, ACOXL, NOS2P3, CYP46A1, DRC8, FBXO48, C2orf92, CYP4F8, MTRFR, MLANA, CTD-2554C21.2, NPFFR1, MAGI2, ZNF333, MYLK3, SLFN12L, CTB-167G5.6, EPPIN, AC008072.1, UNC13C, IQCF3, RP11-99A14.1, SPATA6L, ZNF471, ZC3H11D,
PLEKHA5, WHAMMP3, KRTAP9-6, CCDC125, CCDC38, ZNF542P, CYP1A2, ASPA, GYG2P1, CEP89, RAD51D, CHRNB4, TRMT9B, L2HGDH, ZDHHC15, CNR2, AP4S1, SLC36A2, C12orf60, EML6, DMC1, ZBTB8B, P2RX5-TAX1BP3, KIAA2012, SFXN2,
C8orf34, TNFRSF9, GTF2IP7, CACNB4, SLC4A8, ZNF675, RP11-453N18.1, FAM153CP, CRPPA, OR7D2, OR11A1, ASB3, PGBD2, CSMD3, SHISA9, FBXW12, ZFP14, TRAPPC3L, ZNF774, TMPRSS11B, OPRM1, BTBD7P1, KLF8, LINC02898, TBC1D7,
SLITRK5, CTD-2206N4.4, TRPM8, CCDC169, HRH4, FAM241A, PPP5D1P, STK33, XRCC2, BEND2, CFL1P1, PRDM14, TMEM192, NOX5, ORC6, BSND, CA6, RPS6KA5, TPH2, ZNF8, ZNF780A, PLA2G2C, RGSL1, UNC45B, ANGPT4,
CSMD2, RP5-859M6.1, PCDH15, ASB18, KCNH5, AKR1B15, KCNG4, ARHGAP22, TRIM73, ACBD7, ZNF788P, IDO2, SLC24A2, PNLIPRP1, TEX35, CYP27C1, RFTN2, ZNF480, CFAP92, ZFP82, OPA3, RP11-624J6.2, VWA5B1, NABP1, ANKRD7,
FAM186A, FRRS1L, CATSPERG, RP11-58E21.1, TSPAN10, CRX, PLEKHA1, AL365202.1, POTEC, HTN3, ZNF793, EYS, RP11-386I23.1, FRK, CA5B, AC073333.1, WDPCP, ATXN3, CDK4P1, SLC4A5, RP11-646I6.3, TECRL, RP11-44F14.1, ZNF37A, CPAMD8,
METTL8, XKR5, RP11-111M22.2, MYO15A, SNTN, AC110926.4, GABRG3, ZNF233, FAM47E, HTRA4, PLA2G4D, RP1-34L19.1, PCDHB16, RDH16, C2CD3, ZNF670-ZNF695, NFX1, PARP15, CEACAM22P, RIPPLY3, TERB1, CFLAR, GPALPP1, FAM151B, RP1L1

Transcription factor: ZNF667 (zinc finger protein 667)
